# CX3C chemokine receptor binding

Organism: Canis lupus familiaris
Source: Gene Ontology annotations
Aspect: molecular function
Evidence codes: IEA electronic annotation

Binding to a CX3C chemokine receptor.

Genes annotated directly (2):
- CCL26 (C-C motif chemokine ligand 26): enables, IEA
- CX3CR1 (C-X3-C motif chemokine receptor 1): enables, IEA

Identifier: GO:0031737
Synonyms: fractalkine receptor binding
Parent terms: is a chemokine receptor binding
